Set: HP_PAPULE
Species: Homo sapiens
Database: MSigDB 2026.2.Hs, Human Phenotype Ontology
Description: Papule. A circumscribed, solid elevation of skin with no visible fluid, varying in size from a pinhead to less than 10mm in diameter at the widest point. [https://orcid.org/0000-0002-5316-1399]
Exact source: HP:0200034

Members (99):
- CFTR (CF transmembrane conductance regulator)
- NLRP3 (NLR family pyrin domain containing 3)
- TRAF3IP2 (TRAF3 interacting protein 2)
- AQP5 (aquaporin 5)
- UBAC2 (UBA domain containing 2)
- IFNGR1 (interferon gamma receptor 1)
- IL12A (interleukin 12A)
- CCR1 (C-C motif chemokine receptor 1)
- HLA-DPA1 (major histocompatibility complex, class II, DP alpha 1)
- SPINK5 (serine peptidase inhibitor Kazal type 5)
- PTPN6 (protein tyrosine phosphatase non-receptor type 6)
- LPIN2 (lipin 2)
- KRT5 (keratin 5)
- CLEC7A (C-type lectin domain containing 7A)
- THBS2 (thrombospondin 2)
- TGM5 (transglutaminase 5)
- COL5A1 (collagen type V alpha 1 chain)
- HLA-B (major histocompatibility complex, class I, B)
- IDH1 (isocitrate dehydrogenase (NADP(+)) 1)
- ENPP1 (ectonucleotide pyrophosphatase/phosphodiesterase 1)
- KRT14 (keratin 14)
- ATP2A2 (ATPase sarcoplasmic/endoplasmic reticulum Ca2+ transporting 2)
- ERCC4 (ERCC excision repair 4, endonuclease catalytic subunit)
- LRP1 (LDL receptor related protein 1)
- MBTPS2 (membrane bound transcription factor peptidase, site 2)
- CSTA (cystatin A)
- NAGA (alpha-N-acetylgalactosaminidase)
- NOD2 (nucleotide binding oligomerization domain containing 2)
- PLEC (plectin)
- IL17F (interleukin 17F)
- PEPD (peptidase D)
- IL17RC (interleukin 17 receptor C)
- POGLUT1 (protein O-glucosyltransferase 1)
- STAT4 (signal transducer and activator of transcription 4)
- ERAP1 (endoplasmic reticulum aminopeptidase 1)
- KLRC4 (killer cell lectin like receptor C4)
- PTEN (phosphatase and tensin homolog)
- COL5A2 (collagen type V alpha 2 chain)
- AAGAB (alpha and gamma adaptin binding protein)
- LDHA (lactate dehydrogenase A)
- XYLT2 (xylosyltransferase 2)
- GNA14 (G protein subunit alpha 14)
- SLC17A9 (solute carrier family 17 member 9)
- CCDC91 (coiled-coil domain containing 91)
- FAS (Fas cell surface death receptor)
- GLMN (glomulin)
- MEFV (MEFV innate immunity regulator, pyrin)
- FDXR (ferredoxin reductase)
- PIGA (phosphatidylinositol glycan anchor biosynthesis class A)
- KIT (KIT proto-oncogene, receptor tyrosine kinase)
- NF1 (neurofibromin 1)
- HAVCR2 (hepatitis A virus cellular receptor 2)
- IKBKG (inhibitor of nuclear factor kappa B kinase regulatory subunit gamma)
- GNAQ (G protein subunit alpha q)
- IL7 (interleukin 7)
- ELOVL4 (ELOVL fatty acid elongase 4)
- COL7A1 (collagen type VII alpha 1 chain)
- PRTN3 (proteinase 3)
- XPA (XPA, DNA damage recognition and repair factor)
- SUFU (SUFU negative regulator of hedgehog signaling)
- POFUT1 (protein O-fucosyltransferase 1)
- LMNA (lamin A/C)
- IL23R (interleukin 23 receptor)
- PSENEN (presenilin enhancer, gamma-secretase subunit)
- ANTXR2 (ANTXR cell adhesion molecule 2)
- CARD14 (caspase recruitment domain family member 14)
- AEBP1 (AE binding protein 1)
- SAT1 (spermidine/spermine N1-acetyltransferase 1)
- TNXB (tenascin XB)
- XYLT1 (xylosyltransferase 1)
- IL17RA (interleukin 17 receptor A)
- CIB1 (calcium and integrin binding 1)
- KRT1 (keratin 1)
- ECM1 (extracellular matrix protein 1)
- IL12A-AS1 (IL12A antisense RNA 1)
- GJB2 (gap junction protein beta 2)
- CYLD (CYLD lysine 63 deubiquitinase)
- MVK (mevalonate kinase)
- C4A (complement C4A (Chido/Rodgers blood group))
- ABCC6 (ATP binding cassette subfamily C member 6)
- EGFR (epidermal growth factor receptor)
- HLA-DPB1 (major histocompatibility complex, class II, DP beta 1)
- GNAS (GNAS complex locus)
- FLNA (filamin A)
- CTLA4 (cytotoxic T-lymphocyte associated protein 4)
- IL10 (interleukin 10)
- STAT3 (signal transducer and activator of transcription 3)
- DCLRE1C (DNA cross-link repair 1C)
- ZMPSTE24 (zinc metallopeptidase STE24)
- IRF4 (interferon regulatory factor 4)
- COL14A1 (collagen type XIV alpha 1 chain)
- TLR4 (toll like receptor 4)
- PTPN22 (protein tyrosine phosphatase non-receptor type 22)
- TMC6 (transmembrane channel like 6)
- TMC8 (transmembrane channel like 8)
- COL1A1 (collagen type I alpha 1 chain)
- GJB6 (gap junction protein beta 6)
- BRAF (B-Raf proto-oncogene, serine/threonine kinase)
- GGCX (gamma-glutamyl carboxylase)
